Disease: Siddiqi syndrome
Species: Xenopus laevis
Database: Alliance of Genome Resources disease annotations
Description: A lipid storage disease that is characterized by global developmental delay, early-onset progressive sensorineural hearing impairment, regression of motor skills, dystonia, poor overall growth, and low body mass index and that has material basis in homozygous or compound heterozygous mutation in the FITM2 gene on chromosome 20q13.
Identifier: DOID:0081273
Synonyms: deafness, dystonia, developmental delay, and poor growth; FITM2-RELATED CONDITION; SIDDIS
Parent terms: is a dystonia; is a Growth Disorders; is a Developmental Disabilities; is a Deafness; is a lipid storage disease
Evidence codes: IEA electronic annotation

Associated genes (2):
- fitm2.S (fat storage-inducing transmembrane protein 2 S homeolog): implicated via orthology, IEA based on FITM2 (Hsa)
- fitm2.L (fat storage-inducing transmembrane protein 2 L homeolog): implicated via orthology, IEA based on FITM2 (Hsa)
